SLCO4A1
Homo sapiens, miEAA, miRTarBase mature

microRNAs (3):
hsa-miR-92b-3p, hsa-miR-335-5p, hsa-let-7e-5p
